Disease: Prostatic Neoplasms (part 1 of 2)
Species: Homo sapiens
Database: Rat Genome Database disease ontology annotations
Description: Tumors or cancer of the PROSTATE.
Identifier: DOID:9002304
Synonyms: prostate neoplasm; prostate neoplasms; prostatic neoplasm
Parent terms: is a prostate disease; is a Male Genital Neoplasms
Child terms with annotated genes: prostate cancer (1425)
Further genes annotated only to more specific terms: 1215
Evidence codes: EXP inferred from experiment; IAGP association of genotype and phenotype; IDA direct assay; IEA electronic annotation; IEP expression pattern; IMP mutant phenotype; ISO sequence orthology; TAS traceable author statement

Genes annotated directly (683):
- GPX3: EXP from CTD PMID:17804715
- RNASEL: EXP from CTD PMID:16114055
- DAB2IP: EXP from CTD PMID:18073375
- REC8: EXP from CTD PMID:17013881
- ERBB3: EXP from CTD PMID:17634423
- ESR2: EXP from CTD PMID:15046698 | disease progression, IEP PMID:17908481
- MAPK3 (mitogen-activated protein kinase 3): EXP from CTD PMID:24763052
- SELENOP: EXP from CTD PMID:12235003
- PAK6: EXP from CTD PMID:18642328
- KLK5: EXP from CTD PMID:16517595
- MTOR: EXP from CTD PMID:33129824
- PIK3R1: EXP from CTD PMID:29610475
- RPN2: EXP from CTD PMID:17013881
- CSF1R: IEP PMID:12381783
- KMT2A: EXP from CTD PMID:29610475
- UMPS: EXP from CTD PMID:15999119
- RAB4B: EXP from CTD PMID:17013881
- AKR1C3: EXP from CTD PMID:17507624
- WNT10B: EXP from CTD PMID:27415467
- RAF1: EXP from CTD PMID:32512071
- ASH1L: EXP from CTD PMID:29662167
- IVNS1ABP: EXP from CTD PMID:19208208
- CNN3: EXP from CTD PMID:17013881
- PKP3: EXP from CTD PMID:17013881
- SLC7A1: EXP from CTD PMID:11401523
- SETDB1: EXP from CTD PMID:29610475
- ETV4: EXP from CTD PMID:17173048
- NFE2L2: EXP from CTD PMID:20124447
- SLC5A5: EXP from CTD PMID:12489024
- ZBED1: EXP from CTD PMID:17199135
- UCP3: EXP from CTD PMID:22919386
- RUNX1: EXP from CTD PMID:17909013
- DDR1: EXP from CTD PMID:24763052
- PIK3CB: EXP from CTD PMID:29610475
- CX3CL1: EXP from CTD PMID:17199135
- PRDX2: EXP from CTD PMID:17566973
- MANF: susceptibility, IAGP PMID:8971156
- PSCA: EXP from CTD PMID:16015594
- WNT4: EXP from CTD PMID:17013881
- ERG: EXP from CTD PMID:17173048
- MAP2K7: IEP PMID:17577251 | disease progression, ISO PMID:16322247
- GSTCD: EXP from CTD PMID:21716162
- NOX3: EXP from CTD PMID:29610475
- IL24: EXP from CTD PMID:14678967
- USP28: EXP from CTD PMID:29610475
- SERPINE1: EXP from CTD PMID:16172807
- CLDN3: EXP from CTD PMID:17013881
- CHST14: EXP from CTD PMID:27415467
- SLC31A1: EXP from CTD PMID:25320179
- TMPRSS2: EXP from CTD PMID:18798265
- GADD45A: EXP from CTD PMID:19190346
- PATJ: EXP from CTD PMID:17013881
- SPEN: EXP from CTD PMID:29610475
- PGAM2: EXP from CTD PMID:17013881
- RFX6: EXP from CTD PMID:24390282
- CDH13: EXP from CTD PMID:17288544
- CTBP2: EXP from CTD PMID:18264096
- CASZ1: EXP from CTD PMID:29662167
- AR: EXP from CTD PMID:11742035 | onset, ISO PMID:17906287
- ASZ1: EXP from CTD PMID:17013881
- KEAP1: EXP from CTD PMID:24763052
- SLC6A20: ISO from CTD PMID:17013881
- NGFR: EXP from CTD PMID:17409433
- PDIA3 (protein disulfide isomerase family A member 3): EXP from CTD PMID:17566973
- BSG: IMP PMID:16627983
- MET: EXP from CTD PMID:29610475
- CDH1: EXP from CTD PMID:16813949
- CCND2: EXP from CTD PMID:17016690
- HSD3B2: EXP from CTD PMID:17823934
- ERP44: EXP from CTD PMID:17013881
- CLIC4: EXP from CTD PMID:17199135
- ABR: EXP from CTD PMID:24763052
- BCAR1 (BCAR1 scaffold protein, Cas family member): EXP from CTD PMID:29295717
- CRYAB: EXP from CTD PMID:17199135
- ACSL4: EXP from CTD PMID:17013881
- CYP1B1: EXP from CTD PMID:17704407
- HRAS: EXP from CTD PMID:29610475
- COL5A1: EXP from CTD PMID:29610475
- HOXB13: EXP from CTD PMID:23104005
- FGF10: EXP from CTD PMID:21743467
- PIK3CD: EXP from CTD PMID:17199135
- BCAS1: EXP from CTD PMID:15583422
- PDZK1: EXP from CTD PMID:17013881
- PSMC3IP: EXP from CTD PMID:17013881
- CAV2: EXP from CTD PMID:15583422
- JAK2: EXP from CTD PMID:17199135
- NECTIN2: EXP from CTD PMID:30614027
- BIRC5 (baculoviral IAP repeat containing 5): EXP from CTD PMID:29541389
- FGF6 (fibroblast growth factor 6): IEP PMID:10945637
- IGFBP3: EXP from CTD PMID:15318950
- PPP2R2A: EXP from CTD PMID:29662167
- MYH14: EXP from CTD PMID:17013881
- CNOT3: EXP from CTD PMID:29610475
- PCDH11Y: EXP from CTD PMID:16637074
- HERPUD1: EXP from CTD PMID:17013881
- TPT1: EXP from CTD PMID:17199135
- ANTXR2: EXP from CTD PMID:29662167
- PPL: EXP from CTD PMID:29610475
- SMARCA1: EXP from CTD PMID:29610475
- KMT2C: EXP from CTD PMID:29610475
- KLKP1: EXP from CTD PMID:16541416
- SLC39A1: EXP from CTD PMID:16700911
- IL17RD: EXP from CTD PMID:16474841
- ZBTB16: EXP from CTD PMID:24763052
- ZBTB20: EXP from CTD PMID:28319090
- SHBG: EXP from CTD PMID:17220347
- CYP2C18: EXP from CTD PMID:21716162
- NOL8: EXP from CTD PMID:30125550
- GSTK1 (glutathione S-transferase kappa 1): EXP from CTD PMID:17013881
- UNC13D: EXP from CTD PMID:29610475
- HSP90B1: EXP from CTD PMID:17566973
- BNIP3: EXP from CTD PMID:18163427
- PPARA: EXP from CTD PMID:22919386
- SERINC3: EXP from CTD PMID:17013881
- ABCC4: EXP from CTD PMID:17003774
- PYHIN1: EXP from CTD PMID:29610475
- KLK2: EXP from CTD PMID:15643194
- CASP9: EXP from CTD PMID:17199135
- IGF2R: EXP from CTD PMID:29610475
- IL27: EXP from CTD PMID:21801027
- ALDH1A2: EXP from CTD PMID:16166285
- RELA: disease progression, IEP PMID:16278667
- HNRNPK (heterogeneous nuclear ribonucleoprotein K): disease progression, ISO PMID:22015967
- TAF1L (TATA-box binding protein associated factor 1 like): EXP from CTD PMID:29610475
- DAG1: EXP from CTD PMID:17013881
- FOXA1: EXP from CTD PMID:22610119
- BAD: EXP from CTD PMID:17542986; ISO PMID:17607361
- XIAP: severity, ISO PMID:18259199
- NPR3: EXP from CTD PMID:19208208
- KRAS: EXP from CTD PMID:29610475; ISO PMID:19117991
- ALOX12B: EXP from CTD PMID:30258081
- ATF3: EXP from CTD PMID:16516039
- DNAJC10: EXP from CTD PMID:17013881
- ZNF160: EXP from CTD PMID:17199135
- FAF2 (Fas associated factor family member 2): EXP from CTD PMID:17199135
- AOC1: ISO PMID:16895983
- TBC1D2: EXP from CTD PMID:29610475
- CALCA: EXP from CTD PMID:16222118
- BMP7: EXP from CTD PMID:17013881
- RLIM: EXP from CTD PMID:19208208
- RHPN1-AS1: EXP from CTD PMID:36125241
- CDC27: EXP from CTD PMID:29610475
- HBG1: EXP from CTD PMID:19208208
- STARD3: EXP from CTD PMID:17013881
- AAAS: EXP from CTD PMID:24763052
- CLDN9: EXP from CTD PMID:17013881
- CBX1: EXP from CTD PMID:17199135
- FASLG: EXP from CTD PMID:17875776
- CREB3L4: EXP from CTD PMID:27415467
- PDS5A: EXP from CTD PMID:29610475
- ZMYM3: EXP from CTD PMID:24763052
- IGFBP7: EXP from CTD PMID:12592389
- VCP: EXP from CTD PMID:29693262
- JAZF1: EXP from CTD PMID:18264096
- TRAF1: EXP from CTD PMID:17013881
- EFEMP2: EXP from CTD PMID:17929269
- MMP13: EXP from CTD PMID:15138554
- EZR: EXP from CTD PMID:17013881
- PTGS2 (prostaglandin-endoperoxide synthase 2): EXP from CTD PMID:10753955; IEP PMID:18468781 | severity, IDA PMID:18242387
- EAF2 (ELL associated factor 2): EXP from CTD PMID:20564326
- SPOP: EXP from CTD PMID:22610119
- XPO1: EXP from CTD PMID:29610475
- SURF4: EXP from CTD PMID:17013881
- ZNF292: EXP from CTD PMID:29610475
- NCOA3: EXP from CTD PMID:11927493
- MUC4: EXP from CTD PMID:17013881
- CYP19A1: EXP from CTD PMID:16424004
- CYP1A1: EXP from CTD PMID:11275366
- ACRBP: EXP from CTD PMID:17013881
- CLU: EXP from CTD PMID:17148459
- PRKCZ: EXP from CTD PMID:16931574
- ANXA3: EXP from CTD PMID:17013881
- HOXD3: EXP from CTD PMID:19283074
- GRHPR: EXP from CTD PMID:17013881
- SSX2: EXP from CTD PMID:17929270
- MYCL: EXP from CTD PMID:26005866
- PDP1: EXP from CTD PMID:29335542
- ITSN2: EXP from CTD PMID:29610475
- U2AF1: EXP from CTD PMID:29610475
- PHGDH: EXP from CTD PMID:17013881
- ZFP36L2: EXP from CTD PMID:17199135
- SIRT1: EXP from CTD PMID:21062352
- MPO: EXP from CTD PMID:21716162
- BAZ2A: EXP from CTD PMID:25485837
- SOD2: EXP from CTD PMID:12592389; IDA PMID:15512801
- STAT5B: ISO PMID:14695191
- CDK12: EXP from CTD PMID:29610475
- IGF1: EXP from CTD PMID:16465378; ISO PMID:19171036
- AHR: EXP from CTD PMID:20140206
- RXRA (retinoid X receptor alpha): EXP from CTD PMID:15318950; ISO PMID:15318950
- HAO1: EXP from CTD PMID:17013881
- FOLH1: EXP from CTD PMID:18247401
- PODXL: EXP from CTD PMID:16434482
- IRAK4: EXP from CTD PMID:16537705
- KDELR1: EXP from CTD PMID:17013881
- ARG2: EXP from CTD PMID:23424623
- HSD3B1: EXP from CTD PMID:17826523
- ALOXE3: EXP from CTD PMID:22919386
- CDKN1A: EXP from CTD PMID:12727815
- ESR1 (estrogen receptor 1): EXP from CTD PMID:16220300
- FAS: ISO PMID:18265979
- SMARCAD1: EXP from CTD PMID:29610475
- EGFR: EXP from CTD PMID:15302576
- HMGB2 (high mobility group box 2): EXP from CTD PMID:29877212
- FLT3: ISO PMID:10786663
- NPPA: EXP from CTD PMID:18225537
- HIF1A: EXP from CTD PMID:16205110
- VDR: EXP from CTD PMID:20347977
- TTC9C: EXP from CTD PMID:17013881
- FBXO44: EXP from CTD PMID:17199135
- MAP2K2: EXP from CTD PMID:32512071
- ACSM3: EXP from CTD PMID:19208208
- THYN1: EXP from CTD PMID:17199135
- DNASE1L2: EXP from CTD PMID:17013881
- GJA1: EXP from CTD PMID:17199135
- ETV1: EXP from CTD PMID:17173048
- ACVR2A: IAGP PMID:16337854
- SULT1E1: EXP from CTD PMID:17013881
- PLEK2: EXP from CTD PMID:17013881
- FLT1: IAGP PMID:12824880; IEP PMID:10475375
- TAP1 (transporter 1, ATP binding cassette subfamily B member): EXP from CTD PMID:29610475
- CREG1: EXP from CTD PMID:17013881
- KMT2D: EXP from CTD PMID:29610475
- CPNE3: EXP from CTD PMID:18264096
- BAP1: EXP from CTD PMID:25231345
- VPS52 (VPS52 subunit of GARP complex): EXP from CTD PMID:24763052
- STAB2: EXP from CTD PMID:29610475
- GALNT3: EXP from CTD PMID:17013881
- SF3B1: EXP from CTD PMID:29610475
- GSTP1: EXP from CTD PMID:11196146
- SSR2: EXP from CTD PMID:17013881
- EHHADH: EXP from CTD PMID:29610475
- H4C8: EXP from CTD PMID:19208208
- ONECUT2: EXP from CTD PMID:29581250
- AOX1: EXP from CTD PMID:19208208
- CYP2A6: EXP from CTD PMID:21716162
- DOT1L: EXP from CTD PMID:32814769
- EI24: EXP from CTD PMID:17013881
- WWP1: TAS PMID:17726579
- APC: EXP from CTD PMID:17363566
- INTS4: EXP from CTD PMID:24763052
- ATR: EXP from CTD PMID:25415046
- MAD1L1: EXP from CTD; IAGP PMID:11423979
- CASP3: ISO PMID:18063461
- LCE2B: EXP from CTD PMID:29662167
- TBXAS1: EXP from CTD PMID:22919386
- TET2: EXP from CTD PMID:23593118
- EPS8L3: EXP from CTD PMID:19223546
- BMPR1B: EXP from CTD PMID:17013881
- HDAC6: EXP from CTD PMID:24763052
- CTSB: EXP from CTD PMID:19503093
- TP63: IEP PMID:17189982; ISO PMID:17982114; ISO from CTD PMID:22581815
- ABO: EXP from CTD PMID:17013881
- SULT1A1 (sulfotransferase family 1A member 1): EXP from CTD PMID:14973106
- NAT2: EXP from CTD PMID:12618593
- PRKACB: EXP from CTD PMID:16949795
- ITSN1: EXP from CTD PMID:29610475
- ANXA4: EXP from CTD PMID:17013881
- TMF1: EXP from CTD PMID:19208208
- TGFA (transforming growth factor alpha): EXP from CTD PMID:17136230
- HOXB9: EXP from CTD PMID:27182052
- IL6ST: EXP from CTD PMID:29610475
- MME: EXP from CTD PMID:17173048
- RPL10: EXP from CTD PMID:17013881
- ROBO1: EXP from CTD PMID:29662167
- AKT2: EXP from CTD PMID:33129824
- FOXO1: EXP from CTD PMID:29662167
- TLR4: EXP from CTD PMID:17301271
- UCK2: EXP from CTD PMID:24763052
- M6PR: EXP from CTD PMID:17199135
- CLDN7: EXP from CTD PMID:17013881
- NDST2: EXP from CTD PMID:29610475
- PRSS2: IEP PMID:8621252
- FOXP4: EXP from CTD PMID:20676098
- SLC12A2: EXP from CTD PMID:17013881
- CDKN2A: ISO PMID:17178860
- TBL1XR1: EXP from CTD PMID:29662167
- HSD17B1: EXP from CTD PMID:17507624
- CYP2C19: EXP from CTD PMID:21716162
- EIF3A: EXP from CTD PMID:17013881
- ADRB2: EXP from CTD PMID:18454446
- PTEN: EXP from CTD PMID:16421604; TAS PMID:16847462; TAS PMID:18008377; 3 more | disease progression, ISO PMID:11854455
- PIK3R2 (phosphoinositide-3-kinase regulatory subunit 2): EXP from CTD PMID:29610475
- ABCG5: EXP from CTD PMID:22919386
- AHCYL2: EXP from CTD PMID:24763052
- ADAM28: EXP from CTD PMID:29662167
- SMAD4: disease progression, IEP PMID:15042598
- CDH12: EXP from CTD PMID:29662167
- PITX3: EXP from CTD PMID:27415467
- MAP2K4: IEP PMID:17577251 | disease progression, IEP PMID:11306453; ISO PMID:16322247
- HBG2: EXP from CTD PMID:19208208
- PIGP: EXP from CTD PMID:24763052
- SLC4A2: EXP from CTD PMID:29610475
- TNFSF10: EXP from CTD PMID:16368536
- GSTA1: EXP from CTD PMID:15616829
- PRSS8: EXP from CTD PMID:16541421; IEP PMID:12518323 | disease progression, IEP PMID:11173941
- TLR5: EXP from CTD PMID:16284379
- FBLN1: EXP from CTD PMID:17929269
- TERC: EXP from CTD PMID:16520278
- TERT: EXP from CTD PMID:19151717
- AZGP1: EXP from CTD PMID:17173048
- NIPAL3: EXP from CTD PMID:17173048
- EGF: EXP from CTD PMID:16340751
- RASD1 (ras related dexamethasone induced 1): EXP from CTD PMID:17013881
- TNFRSF21: EXP from CTD PMID:11753679
- TPP1: EXP from CTD PMID:17013881
- PTPRC: EXP from CTD PMID:29610475
- DNAJC3: EXP from CTD PMID:17013881
- SPATA18: EXP from CTD PMID:29610475
- PTPRK: EXP from CTD PMID:17013881
- CTSD: EXP from CTD PMID:17013881
- NCOA2 (nuclear receptor coactivator 2): EXP from CTD PMID:12237244; TAS PMID:23759327
- PDHA1: EXP from CTD PMID:17013881
- MGA: EXP from CTD PMID:29610475
- ADAMTS8: EXP from CTD PMID:29610475
- IGSF5: EXP from CTD PMID:17013881
- CXCL12: EXP from CTD PMID:17785557
- INS: EXP from CTD PMID:12610512
- STAT3: EXP from CTD PMID:14975756; ISO PMID:18317887
- CYP3A5: EXP from CTD PMID:18306354
- STEAP4: EXP from CTD PMID:25320179
- NOS3: EXP from CTD PMID:12429631
- ACHE: EXP from CTD PMID:20356562
- ZBTB7A: EXP from CTD PMID:23727861
- ICAM1: EXP from CTD PMID:16606632
- MMP9: EXP from CTD PMID:16606632
- HNF1B: EXP from CTD PMID:18264096
- MAP3K1: EXP from CTD PMID:29662167
- CSRP1: EXP from CTD PMID:17199135
- ENPP5: EXP from CTD PMID:17013881
- SPINK5: EXP from CTD PMID:17013881
- TPD52L1: EXP from CTD PMID:17013881
- CDC25B: EXP from CTD PMID:39180863
- TOP2A: EXP from CTD PMID:17363613
- SAMD9: EXP from CTD PMID:29610475
- RNF130: EXP from CTD PMID:17013881
- BGLAP: EXP from CTD PMID:14666681
- PMS1: EXP from CTD PMID:29610475
- USP7: EXP from CTD PMID:29610475
- RASSF1: TAS PMID:17325427
- TGFBR2: EXP from CTD PMID:18381416
- MSH3: EXP from CTD PMID:18355840
- GNG5: EXP from CTD PMID:17013881
- LZTS1: EXP from CTD PMID:12377406
- LDAH: EXP from CTD PMID:20676098
- SPOCK1: EXP from CTD PMID:17929269
- TNFRSF11A: ISO PMID:18317887
- TMOD1: EXP from CTD PMID:17199135
- TRPM4: EXP from CTD PMID:29610475
